Gene list: REACTOME_DEVELOPMENTAL_LINEAGE_OF_MAMMARY_STEM_CELLS
Species: Homo sapiens
Database: MSigDB 2026.2.Hs, Reactome pathways
Description: Developmental Lineage of Mammary Stem Cells
Exact source: R-HSA-9938206

Members (15):
- ALDH1A1 (aldehyde dehydrogenase 1 family member A1)
- ALDH1A3 (aldehyde dehydrogenase 1 family member A3)
- CD44 (CD44 molecule (IN blood group))
- CDH1 (cadherin 1)
- DLX5 (distal-less homeobox 5)
- EPCAM (epithelial cell adhesion molecule)
- ERBB2 (erb-b2 receptor tyrosine kinase 2)
- FGF10 (fibroblast growth factor 10)
- GATA3 (GATA binding protein 3)
- ITGA6 (integrin subunit alpha 6)
- ITGB1 (integrin subunit beta 1)
- KRT5 (keratin 5)
- TFAP2A (transcription factor AP-2 alpha)
- TFAP2C (transcription factor AP-2 gamma)
- TP63 (tumor protein p63)
